Organism: Homo sapiens
Source: Harmonizome dataset TISSUES Text-mining Tissue Protein Expression Evidence Scores
Set type: tissue
Association: protein-tissue associations from automated text-mining of biomedical literature
Measurement: association by text-mining

Genes (283):
CALCOCO2, SPACA5, TYMS, TP53, ABCB1, ISCU, CASP3, BAX, VIP, FAM161B, NQO1, SI, SPANXB1, ANXA5, CDH1, DNAJB8, VSIR, CDKN1A, SULT1C3, MLF2, HPD, CDC14B, CA7, JUN, GSTA1,
OSGIN2, RALY, ANG, SPANXA1, SPANXA2, B3GALT1, PTGS2, BCL2L1, CCND1, CASP9, CASP8, GLB1, XAGE2, TNFSF10, TEX15, KRT24, CEACAM5, GSTA3, GSTA4, GSTA2, MUC2, AKT1, NR1I2, BNIP3, DPP4,
ODC1, PFKFB3, BNIP3L, FN1, QTRT1, ABCC3, SPN, CLIC5, CCNG2, FASLG, PARP1, PDCD4, SEPHS2, ST6GALNAC3, HRAS, GOLGA5, TNF, UBR2, PCNP, CAMK2N2, NECTIN4, PSMB6, ST3GAL1, ALPG, ALPL,
ALPP, RTEL1, CDK4, MAP2K4, CCNB2, GSTA5, IRAG2, IL17C, TMPRSS15, HPSE, AAMP, CEBPG, KRT38, SRC, EIF4E, MAGEB2, NFE2L3, PRSS30P, CEMIP, CALB2, TDRD1, NTSR1, SELENOK, CYP3A4, ASCC3,
CDH3, TXNDC17, SYMPK, CCNB1, EPCAM, CD59, CTNND1, ST3GAL2, MRPS7, ESR2, PF4V1, RNH1, KRAS, SLC51B, ENSA, ST6GAL1, MAGEA12, CD44, PIK3R3, MUC1, IRF1, MMP2, MLH1, CDK6, IFNA1,
SELE, MYO1B, CDK2, GSTM5, CT45A1, NONO, CSK, UGT1A10, LCT, MT1F, GUK1, IGFBP2, CDKN1B, TIAM1, MVP, DDX6, CDKN2A, MMP9, KLK14, CTHRC1, SLC16A1, BUB1B, MIR185, BNIP2, ABCG2,
TNFRSF12A, PAGE5, ENDOG, CDX2, TPTE, KRT18, HMGN2, NOCT, NRAS, DHFR, FADD, CAT, ITGA9, SULT1A2, GPX2, ABCC2, GSTZ1, CASP7, APAF1, SUPT20H, FOLR2, WEE1, GAGE1, TANK, CYP2F1,
TGFB1, XAGE1B, SLC16A4, LGALS3, UGT1A6, PCNA, CDK1, PROM1, HSP90AA1, MCRIP2, NRP1, VDR, ICAM1, MMP7, HOXB9, SELENON, SLC16A3, C2, IDE, IGFBP6, AIFM1, SLC51A, BSG, PPIG, SPINK1,
CLDN8, CRYZ, CPA1, TNFRSF1A, FOLR1, FXYD3, YBX3, MT1X, HSPA4, LGALS7, ANTXR2, VANGL1, TNFRSF10B, CCND3, DDIT3, RPL22, UCHL3, GSTO1, FGF1, RAC1, GSTM2, DNTT, YBX1, TERT, PPARG,
MLPH, TSPO, GAGE12I, ITGB4, NTS, DDX47, PIP, CHRM3, NR1I3, FABP9, CCM2, ANPEP, NLRC4, PTK6, DKKL1, SLC39A4, GUSB, ATF3, KCNE3, EGFR, CTTN, MIR22, ALDOC, SMAD2, PIK3R1,
MSH2, ITGAL, BAGE2, NFYA, SELENOW, ART1, IL2, CLIC1, ALDOB, FFAR2, FUT2, AKAP12, FOS, MCM3, KRT20, KRT7, KRT8, TNNI3, CANX, MMP26, FTCD, FZD7, CLDN4, MIR10B, ING1,
EPHA1, NOX1, ESR1, TOP1, SMAD4, RNASEH2A, GSTP1, AR

Set: colorectal adenocarcinoma cell
Adenocarcinoma cell related to the colon and/or rectum. (BRENDA Tissue and Enzyme Source Ontology, BTO_0000035)
